Organism: Aspergillus nidulans FGSC A4
Source: Gene Ontology annotations
Aspect: biological process
Evidence codes: IBA biological aspect of ancestor; IEA electronic annotation

Genes annotated directly (1):
- ANIA_03431 (nicotinate-nucleotide diphosphorylase (carboxylating)): involved in, IBA; IEA

Genes annotated directly: involved in, IEA (8):
- ANIA_08203 (glutamine-dependent NAD(+) synthetase)
- ANIA_09116 (nicotinate phosphoribosyltransferase)
- BNA1
- bna5-1 (kynureninase)
- ANIA_04439 (nicotinamide-nucleotide adenylyltransferase)
- bna5-2
- ANIA_01745 (nicotinamide/nicotinic acid mononucleotide adenylyltransferase)
- bna4 (kynurenine 3-monooxygenase)

Further genes annotated to more specific terms (2):
ANIA_06490, ANIA_01271

GO term: NAD+ biosynthetic process
The chemical reactions and pathways resulting in the formation of nicotinamide adenine dinucleotide (NAD+), a coenzyme that interconverts with its reduced form, NADH, in many redox and catabolic reactions. NAD+ is derived from various sources including vitamin B3.
Identifier: GO:0009435
Synonyms: NAD (oxidized) biosynthesis; NAD (oxidized) biosynthetic process; NAD (reduced) biosynthesis; NAD (reduced) biosynthetic process; NAD anabolism; NAD biosynthesis
Parent terms: is a purine nucleotide biosynthetic process; is a nicotinamide nucleotide biosynthetic process; is a NAD+ metabolic process
Child terms with annotated genes: 'de novo' NAD+ biosynthetic process from L-tryptophan (1); NAD+ biosynthetic process via the salvage pathway (5); 'de novo' NAD+ biosynthetic process from L-aspartate (5)
